Transcription factor: PPARG (peroxisome proliferator activated receptor gamma)
Species: Homo sapiens
Database: TransmiR v3, literature

Activated microRNAs (6):
- hsa-mir-142: PMID 26721185
- hsa-mir-122: PMID 23703729, 27109478
- hsa-mir-29b: PMID 28527797
- hsa-mir-381: bone mesenchymal stromal cells, ChIP, Luciferase reporter assay; PMID 31209205
- hsa-mir-125b: PMID 25944662
- hsa-mir-145: PMID 24631504, 25704091

Repressed microRNAs (2):
- hsa-mir-21: HepG2, ChIP, Luciferase reporter assay; PMID 28522568, 34558644
- hsa-mir-613: PMID 24751522
